Organism: Schizosaccharomyces pombe
Source: Gene Ontology annotations
Aspect: biological process
Evidence codes: IBA biological aspect of ancestor

Genes annotated directly (1):
- ysa1 (subfamily NudF ADP-ribose diphosphatase Ysa1): involved in, IBA

Further genes annotated to more specific terms (176):
cyr1, gpd3, SPOM_SPAC806.06C, lcf2, SPOM_SPAC16E8.17C, SPOM_SPAC4A8.14, hdd1, ade10, ade5, SPOM_SPAC1B1.02C, gnd1, hpt1, mvd1, qns1, ura4, gua2, spd1, ura6, caa1, ada1, pkp1, ura5, ade8, fmn1, atp5,
SPOM_SPBC1778.03C, SPOM_SPAC13C5.05C, atp14, pyk1, ham1, pda1, erg8, lsc2, SPOM_SPAC694.03, SPOM_SPAC1805.16C, fba1, SPOM_SPAC1039.02, urh1, grs1, iah1, urh2, uge1, pos5, apt1, erg12, tgd1, dut1, prs5, idp1, atp6,
atp16, SPOM_SPAC17G6.03, SPOM_SPCC1620.06C, atp3, pcs60, urk1, gua1, ura1, acs1, mdh1, atp2, ado1, the13, leu5, pdx1, atp7, inh1, yfh7, aph1, gal10, SPOM_SPAC1296.01C, nrk1, acl1, ach1, hal3,
cts1, atp9, zwf1, gna1, SPOM_SPAC3H5.11, pnc1, uck2, SPOM_SPCC24B10.02C, gpm1, the4, tim11, nad1, acl2, gut2, atp4, dld1, adk1, ynd1, urg2, pgi1, atp15, atp17, gal7, tkt1, ugp1,
hmg1, isn1, ura2, atp1, mug182, npt1, rpe1, gfa1, ade3, rki1, ade6, ade2, tdh1, SPOM_SPBPB2B2.06C, ndk1, tpi1, vma2, tal1, hnt1, rbk1, SPOM_SPAC10F6.17C, guk1, SPOM_SPAC3A12.08, pdb1, mpg1,
ptk1, aps1, gpt1, atp19, idn1, gda1, eno102, pcd1, mpg2, nnr2, atp8, cdc22, maa1, ade7, SPOM_SPCC191.05C, SPOM_SPCC965.14C, atp20, nit1, ppc1, vma1, tmp1, cab4, ura3, pgl1, pfk1,
SPOM_SPAC1B3.01C, lcf1, pgk1, atp18, SPOM_SPAC3C7.13C, mpi1, gcd1, cut6, lat1, eno101, cgs2, ade4, cab5, hxk1, dcd1, SPOM_SPAC24B11.05, fyu1, hxk2, uap1, SPOM_SPACUNK4.15, ade1, pho8, suc22, hcs1, odc1,
pmm1

GO term: nucleoside phosphate metabolic process
The chemical reactions and pathways involving any phosphorylated nucleoside.
Identifier: GO:0006753
Synonyms: nucleoside phosphate metabolism
Parent terms: is a organophosphate metabolic process; is a nucleobase-containing small molecule metabolic process
Child terms with annotated genes: acyl-CoA metabolic process (27); nucleotide metabolic process (125); nucleoside monophosphate metabolic process (39); nucleoside diphosphate metabolic process (23); purine nucleoside triphosphate metabolic process (40); pyrimidine nucleoside triphosphate metabolic process (10); nucleotide-sugar metabolic process (16); coenzyme A metabolic process (7); nucleoside phosphate catabolic process (31); nucleoside phosphate biosynthetic process (106)
